# iron ion transport (GO:0006826)

Organism: Mus musculus
Source: miEAA, GO Annotations indirect mature

microRNAs (65):
mmu-miR-466d-5p, mmu-miR-200a-3p, mmu-miR-466o-3p, mmu-miR-129-5p, mmu-miR-500-3p, mmu-miR-466i-3p, mmu-miR-1193-5p, mmu-miR-212-3p, mmu-miR-466i-5p, mmu-miR-501-3p, mmu-miR-374c-5p, mmu-miR-876-5p, mmu-miR-717, mmu-miR-709, mmu-miR-3097-3p, mmu-miR-379-5p, mmu-miR-190a-5p, mmu-miR-141-3p, mmu-miR-511-3p, mmu-miR-9-5p, mmu-miR-467f, mmu-miR-466b-5p, mmu-miR-568, mmu-miR-1839-5p, mmu-miR-582-5p,
mmu-miR-132-3p, mmu-miR-466c-5p, mmu-miR-466m-5p, mmu-miR-466n-3p, mmu-miR-15a-5p, mmu-miR-381-3p, mmu-miR-1264-3p, mmu-miR-466l-5p, mmu-miR-466p-5p, mmu-miR-466k, mmu-miR-124-3p, mmu-miR-362-3p, mmu-miR-1904, mmu-miR-3472, mmu-miR-329-3p, mmu-miR-466m-3p, mmu-miR-34b-5p, mmu-miR-804, mmu-miR-466e-5p, mmu-miR-539-3p, mmu-miR-218-5p, mmu-miR-466a-5p, mmu-miR-466f-5p, mmu-miR-466f, mmu-miR-669m-5p,
mmu-miR-122-5p, mmu-miR-1187, mmu-miR-544-3p, mmu-miR-340-5p, mmu-miR-466f-3p, mmu-miR-669f-3p, mmu-miR-466n-5p, mmu-miR-203-3p, mmu-miR-466h-5p, mmu-miR-466o-5p, mmu-miR-136-5p, mmu-miR-298-5p, mmu-miR-1967, mmu-miR-466q, mmu-miR-466j
